Organism: Homo sapiens
Source: Harmonizome dataset GO Biological Process Annotations 2025
Set type: biological process
Association: gene-biological process associations from curated gene annotations
Measurement: association by literature curation

Genes (11):
- ABCC1 (ATP binding cassette subfamily C member 1 (ABCC1 blood group))
- ABCC2 (ATP binding cassette subfamily C member 2)
- AMBP (alpha-1-microglobulin/bikunin precursor)
- BLVRA (biliverdin reductase A)
- BLVRB (biliverdin reductase B)
- HMOX1 (heme oxygenase 1)
- HMOX2 (heme oxygenase 2)
- SLCO1B1 (solute carrier organic anion transporter family member 1B1)
- SLCO1B3 (solute carrier organic anion transporter family member 1B3)
- SLCO2B1 (solute carrier organic anion transporter family member 2B1)
- UGT1A4 (UDP glucuronosyltransferase family 1 member A4)

Gene list: heme catabolic process
The chemical reactions and pathways resulting in the breakdown of heme, any compound of iron complexed in a porphyrin (tetrapyrrole) ring. (Gene Ontology, GO_0042167)
Link: http://amigo.geneontology.org/amigo/term/GO:0042167
